microRNA set: NONMMUG033259
Species: Mus musculus
Database: miEAA, NPInter mature

microRNAs (16):
mmu-miR-499-5p, mmu-miR-140-5p, mmu-miR-135b-5p, mmu-miR-1224-5p, mmu-miR-133b-3p, mmu-miR-542-3p, mmu-miR-6370, mmu-miR-133c, mmu-miR-217-5p, mmu-miR-135a-5p, mmu-miR-22-3p, mmu-miR-489-3p, mmu-miR-876-5p, mmu-miR-6419, mmu-miR-425-5p, mmu-miR-6353
